Organism: Homo sapiens
Source: GenCC gene-disease validity submissions

Genes (1):
- PNPLA2 (patatin like domain 2, triacylglycerol lipase): strong (autosomal recessive, Ambry Genetics); definitive (autosomal recessive, ClinGen) PMID:15550674 PMID:16675698; strong (autosomal recessive, Labcorp Genetics (formerly Invitae)) PMID:16675698 PMID:17187067; supportive (autosomal recessive, Orphanet) PMID:17187067; 2 more

Disease: neutral lipid storage myopathy
Identifier: MONDO:0012545
